# GSX2 (GS homeobox 2)

Organism: Homo sapiens
Source: ChEA3 tissue library, circulatory
Content: genes co-expressed with the factor in samples of this tissue

Co-expressed genes (300):
ASB5 HSPB6 SNHG32 FNDC10 VSTM2L DACT2 MT3 RP11-295K3.1 MAP6 GJC2 GLIS2 KCNIP3 NPAS1 ATF5 SOD3 COPZ2 SERPINE2 LY6E WFIKKN2 TSKS PIANP MFGE8 MEIS3 EFEMP2 MMP23B
CRLF1 TMEM59L BST1 LOXL1 PSD2 CDK20 TGM1 UBE2E2 CTD-2575K13.6 ARL4D TMEM132E CLCNKA ECM1 CITED2 ISLR ELOVL3 PSG5 PCOLCE PKDCC INHA AC000095.9 HSPB2-C11orf52 MDGA1 GGT7 PGM1
SLIT3 OR13J1 TEX2 VASN PGRMC2 MXRA8 ORMDL3 C1orf198 SYNDIG1 ANKRD13A LARP6 ATXN10 OR7E102P LRRC73 CLEC11A IFITM10 SLC16A2 VTN AC138969.4 SH2D4A NGF KRT38 PITX3 LOC102724560 COL6A2
ASPHD1 NXPH4 DOK5 C1orf53 CACNG7 TAGLN CERCAM CLIC3 HERPUD1 MFAP5 CMKLR2 LY6G6C TMT1B FAM86EP SEZ6L2 PRRT4 RASSF1 GPR176 EPHB3 C11orf24 AC234582.1 COL6A1 RP4-740C4.5 RP11-488L18.6 PDLIM2
ERICH2 LGALS3BP LHPP ZFAND3 PODNL1 TNFRSF8 PPDPF IGFBP6 GNG8 CRABP2 MLC1 GPC1 HPD CYTH3 KRT8P26 CTAGE1 RAB3IL1 DYNLL2 SMARCD3 FSTL3 RERGL PRPS1 CGREF1 TFAP2D KLHL29
NFASC TGFBR3L MRGPRF PLAC9 SPATS2L ASS1 GAS2L2 SELENOM EMC7 OR7E154P HDDC2 UBAP1 TMEM198 MMP23A CCDC80 UBE2F SYNC PCDHGC3 TADA3 KCTD11 SYDE1 LMO4 PRPH2 RP11-301M17.1 CILP2
TUFT1 STAC ARNT2 MXRA7 RNH1 KCTD8 SLC6A9 NFIX XBP1 TAFA5 GALP PLAC8L1 AMOTL2 VSIR PHGDH SLC13A3 RECK ARID3C TFE3 KAZALD1 MACROH2A2 TMEM31 AVPI1 TMEM8B SLC1A5
IFITM3 RAD23B FMOD CREB3L1 MRAS MYL9 TTLL8 SMIM10L2B DAGLB NAALADL1 PMM1 KRT14 GATA4 SDSL CSF1 RARRES2 ANKRD62P1 VKORC1 MAGEF1 PARP3 CHPF PODN TEAD3 PPARD PRRX2
SYN1 ITGBL1 OR7E28P LURAP1L CTF1 KIRREL3 TNFRSF12A CPA4 THBS3 CHAC1 ADM2 DNAJB2 RNF112 KRT10-AS1 TRIB3 ARHGEF4 TRH EPDR1 MIX23P2 RP11-468N14.7 SVEP1 SERPING1 RBMY2NP HEBP1 ATP6V1B1
SCARF2 B4GALT4 PNCK BACE1 NFE2 ARF4 CTIF MSC TESK1 CCDC42 RP11-263F14.3 LOXL4 RUSF1 GYS1 UFSP1 FAM162A ALG2 EIF3EP1 ATOH8 BABAM2 PTGIS RUSC2 SRM FBLN2 SFRP4
ITIH3 TNXA PPIEL ZKSCAN7 ZNF703 ZDHHC9 FGF11 WNT2 MUC1 DPY19L2P5 RNLS SLC1A7 POM121L8P SESN2 MFF STBD1 CARS1 STAMBP FRMPD4 FSCN2 ICAM5 GPC3 CD200R1L COL1A1 ASNS
FAM216A BET1L LIMA1 TFG OSR1 IFNL4P1 NKAPL PYY PIK3R2 FAM25C POLE4 XPNPEP2 PCSK9 AP001331.1 UROS ARHGAP1 RRAS2 SNX24 THY1 TSG101 HGD PRAF2 CPA6 RP11-730A19.9 GREM2
